# CPXCR1 (CPX chromosome region candidate 1)

Organism: Homo sapiens
Source: ChEA3 tissue library, lymphatic
Content: genes co-expressed with the factor in samples of this tissue

Co-expressed genes (300):
CT47A7, RP11-545G3.2, SMIM12P1, RP11-166B2.9, RP11-680G24.7, RP11-958N24.4, RP11-467I20.4, PRSS3P4, CCDC177, LCN1P1, RDH12, CTD-2139B15.1, RP11-463M16.5, AC084121.17, RP11-549B18.3, COX6B1P1, SAPCD2P2, ARTN, HPD, AC092933.3, RP11-399K21.5, CTB-147N14.4, COLEC11, RP11-336A10.7, CCND2P1,
SLC28A1, DIS3L2P1, RP5-991C6.2, CDHR5, RP11-336N8.2, RPS29P6, PRR23D2, COTL1P1, DEFB105A, RP11-96F8.1, FBXO2, FOXS1, BNIP3P34, H2AP, RPRML, NOX1, RP11-571I18.2, C5, RP11-146F11.3, TMEM176B, GNG5P5, TGM3, RP11-535N6.2, RP11-419N10.6, MRPS36P2,
HOOK2, RP1-140K8.3, PROC, RP11-340I6.4, SLC20A2, RP11-508N22.6, RP11-182J1.11, RP11-349F21.1, RP11-153F5.2, LEFTY1, CYP4F36P, OR6C71P, AZGP1P2, HMGA1P5, RP11-616M22.9, CGREF1, METRN, TPSP2, RP11-225B17.1, AC138472.4, GCNT1P4, C4A, RP11-5G18.2, SLC25A42, LCN1,
HAAO, RPS27P12, RP11-510N19.3, PRR23D1, IMP3P2, SDC1, RP4-576H24.5, RP1-48J14.1, PLA2G12B, HSD3B7, KHK, CLDN14, RP11-67H24.1, APLP1, AC004022.7, DNER, RP11-822E23.3, TRIM55, UBE2Q2P9, TMEM278, AC007326.12, RP5-865E18.2, WNT4, RP11-740C1.2, RP11-377K22.2,
PCSK1, USH1C, INHBE, TMEM176A, VTN, CRPP1, RAP2CP1, CIMIP2C, ABCG8, SNRPCP18, RP11-434D2.8, MTCO2P16, KRTAP1-1, IL1RAPL2, RP11-379P1.4, GREM2, SCARB1, SFXN5, RP11-779O18.4, CTD-3020H12.3, HSD17B6, GC, EEF1A2, SLC12A8, AP000445.1,
C4B, SYPL2, RP11-241F15.9, KRTAP5-6, AC009969.1, JCHAINP1, RP11-760D2.12, SLC13A3, TUBB3P2, RPL39P29, GLT1D1, RP11-432M8.11, AP000859.4, UGT1A6, ITIH2, AC007326.9, TSPY7P, MTATP6P30, GU182343.5, RBP1, MRPS33P4, RP11-68I18.2, RPL12P46, CH507-254M2.6, STMN2,
AC074290.1, ACMSD, SP5, CPLX2, CD99L2, RP11-959F10.6, TMEM151A, RP1-52D1.1, EFNA2, RP11-529O20.2, SMOC1, RP11-572P18.2, SEZ6L2, RP11-12P19.2, RP13-228J13.9, C2orf72, ARL5AP1, HP, RP11-31H15.2, RP11-589B3.7, RP1-169P22.2, GSTA10P, AC024361.1, AC009238.8, RP11-521P1.1,
CA12, RP11-712C7.2, RP11-666O2.1, RP13-644M16.2, RP11-539D10.2, CYP4F12, CTD-2005D20.1, HABP2, RP11-80N2.2, SERPINA10, COX17P1, APOB, OR2W4P, RP11-267M23.7, PC, RP11-585K6.2, AC013268.4, AC006548.26, GPT, GAL3ST1, MRPS17P9, CDO1, GNG4, MGST1, RAMP1,
RP11-396C23.3, RP11-463J7.3, RP11-277J24.1, RP11-736N17.9, RP11-70K10.2, GRINA, AMN, RP1-144C9.2, ATG4AP1, HNF1A, OTX1, UGT2B4, PAEP, NF1P3, SNRPGP11, APCS, RP11-726G23.2, MORF4L1P6, SRMP1, APOC4, APOA2, FGFR3P6, PLOD3, RP11-160N1.11, RP1-107N3.2,
SLCO1B1, CLDN25, AC009237.5, F5, RP4-771M4.2, C1QTNF8, ZNF519P1, FGGY, KRT19P6, MAPRE3, AC007881.4, NGEF, SLC5A6, APOC1, LYPD1, RP11-346K17.3, AC079767.3, ANGPTL4, MTCO3P27, HMGN3P1, RP11-158I9.1, VCX2, AKR1C1, PRELID3BP11, AP000351.3,
TGFBR3L, ANXA9, SHH, ABCC6P2, RP11-457P14.6, SPANXD, RP11-281H11.2, ADH1C, TF, AC009947.5, PRAMEF27, PALM3, RP11-494I9.1, RP11-66B24.3, RP11-568A7.1, RP11-882I15.1, RP11-275O18.1, NEK4P1, RP11-20E23.1, RP11-27G13.5, SSR1P2, RP11-156G14.6, CPN1, OFD1P10Y, RP11-812D23.1,
RP11-66N11.6, CYB5AP5, RP11-401F2.2, TMSB10P1, ZNF771, CTD-2309H9.4, SERF1AP1, RP11-578F21.13, RP5-1014O16.1, CYP4F2, RP11-131K17.1, RPSAP33, AC009947.2, RP6-166C19.22, ERICH5, GPX2, SLC6A12, AC093850.1, VASN, RP11-368M16.9, OR2AQ1P, MICOS10P4, SPANXC, RP11-726G23.11, RP11-350E12.4
